Organism: Homo sapiens
Source: CellMarker 2.0
Tissue: Intestine
Condition: Colorectal Cancer

Marker genes (30):
- IKZF2 (IKAROS family zinc finger 2): experiment (PMID 33101776)
- SIRT1 (sirtuin 1): experiment (PMID 33101776)
- PDCD1 (programmed cell death 1): reported as PD-1; experiment (PMID 33101776, 34956194)
- Galectin-9: experiment (PMID 33101776)
- KLRG1 (killer cell lectin like receptor G1): experiment (PMID 33101776)
- BHLHE40 (basic helix-loop-helix family member e40): experiment (PMID 33101776)
- PRDM1 (PR/SET domain 1): experiment (PMID 33101776)
- TNFRSF1B (TNF receptor superfamily member 1B): reported as TNFR2; experiment (PMID 33101776)
- CD274 (CD274 molecule): reported as PD-L1; experiment (PMID 33101776)
- CD160 (CD160 molecule): experiment (PMID 33101776)
- NFATC3 (nuclear factor of activated T cells 3): experiment (PMID 33101776)
- EOMES (eomesodermin): experiment (PMID 33101776)
- TOX2 (TOX high mobility group box family member 2): experiment (PMID 33101776)
- IRF7 (interferon regulatory factor 7): experiment (PMID 33101776)
- NFATC1 (nuclear factor of activated T cells 1): experiment (PMID 33101776)
- CD244 (CD244 molecule): experiment (PMID 33101776)
- TOX3 (TOX high mobility group box family member 3): experiment (PMID 33101776)
- TOX (thymocyte selection associated high mobility group box): experiment (PMID 33101776)
- PTGER4 (prostaglandin E receptor 4): experiment (PMID 33101776)
- CERS6 (ceramide synthase 6): experiment (PMID 33101776)
- TIGIT (T cell immunoreceptor with Ig and ITIM domains): experiment (PMID 33101776)
- VSIR (V-set immunoregulatory receptor): reported as VISTA; experiment (PMID 33101776)
- MKI67 (marker of proliferation Ki-67): experiment (PMID 33101776)
- TNFRSF1A (TNF receptor superfamily member 1A): reported as TNFR1; experiment (PMID 33101776)
- NFATC2 (nuclear factor of activated T cells 2): experiment (PMID 33101776)
- TOX4 (TOX high mobility group box family member 4): experiment (PMID 33101776)
- PTGER2 (prostaglandin E receptor 2): experiment (PMID 33101776)
- LAG-3: experiment (PMID 33101776)
- HAVCR2 (hepatitis A virus cellular receptor 2): experiment (PMID 34956194)
- ZEB2 (zinc finger E-box binding homeobox 2): experiment (PMID 33101776)

Cell type: Exhausted T(Tex) cell, Intestine, Colorectal Cancer
Cell Ontology: CL:0011025
Papers: Differential gene expression of tumor-infiltrating CD4 + T cells in advanced versus early stage colorectal cancer and identification of a gene signature of poor prognosis. Oncoimmunology 2020 (PMID 33101776) | Single-Cell Transcriptome Analysis Reveals RGS1 as a New Marker and Promoting Factor for T-Cell Exhaustion in Multiple Cancers. Frontiers in immunology 2021 (PMID 34956194)
